Pathway: Gamma-aminobutyric acid synthesis
Species: Mus musculus
Database: PANTHER Pathway, Enrichment Map gene sets
Identifier: P04384
Note: members projected from human orthologs

Genes (5):
Gad1, Csad, Gad2, Aldh5a1, Abat
